sarcoplasmic reticulum (GO:0016529)
Caenorhabditis elegans, WormEnrichr library GO Cellular Component AutoRIF Predicted zscore

Set type: genes predicted for the term from their co-expression with genes already linked to it

Genes (200):
unc-82 cdk-14 spv-1 egl-10 bug-1 rhgf-1 dmsr-1 jnk-1 tom-1 T13H5.1 lgc-39 twk-2 unc-104 acy-3 glr-5 kcc-2 nep-21 dgk-1 cccp-1 pef-1 rimb-1 cca-1 pghm-1 unc-80 dyc-1
nrx-1 gpcp-1 syd-1 ceh-18 cab-1 atln-2 clh-2 pde-6 egl-15 deb-1 ZK265.7 klu-1 lin-2 C34F6.10 gcy-28 gfrl-1 unc-73 sad-1 C26D10.6 arcp-1 kin-1 nhr-1 pat-2 ptp-1 unc-43
feh-1 mpz-1 gar-3 H10E21.5 frm-3 shl-1 pde-4 rbf-1 gbb-2 unc-41 rab-3 unc-2 mfsd-6 ZC581.9 F28E10.1 cla-1 mrp-1 unc-49 lgc-50 unc-79 slo-1 gar-1 sipa-1 F54G2.1 nep-26
nrsn-1 plc-1 ncs-2 nlg-1 gbb-1 unc-9 aex-3 tbc-16 bam-2 unc-64 unc-13 kcnl-1 Y54G2A.26 nep-11 cest-19 klp-4 unc-58 cha-1 hda-4 gar-2 avr-14 marc-5 egl-2 clip-1 trp-2
ckr-2 unc-31 inx-1 lin-14 F10E7.9 unc-10 camt-1 ida-1 twk-8 egl-19 lec-3 F54E4.3 dlk-1 slo-2 saeg-1 seb-3 dgk-5 sem-4 nca-2 mig-39 T23F2.2 unc-14 ccb-1 ace-2 rskn-2
dmsr-8 T12A7.2 kvs-5 lfi-1 nhr-88 rpy-1 rgs-6 kin-29 pitp-1 rig-6 pde-1 mef-2 ilcr-1 unc-18 trk-1 nssp-70 hif-1 tax-6 ncx-2 tpa-1 qui-1 W05F2.4 kin-2 mgl-2 lev-10
dop-5 F32B5.7 aat-5 cpna-5 T28D6.5 unc-53 jph-1 tmem-24 mca-3 unc-36 T28D6.4 dpf-1 snt-4 egl-8 K05F1.6 mca-2 tmc-1 unc-7 H11E01.3 pdfr-1 unc-77 unc-103 nep-2 snt-1 unc-16
daf-5 acy-1 tag-180 zfh-2 W05H12.1 lim-9 exp-2 unc-1 abts-3 kin-36 cdka-1 ncx-4 dyn-1 hlh-30 pkc-1 mgl-3 frm-8 madd-4 DH11.5 ptl-1 mec-1 gpa-7 F21D12.3 dop-2 lin-18
